Organism: Homo sapiens
Source: ChEA3 tissue library, liver
Content: genes co-expressed with the factor in samples of this tissue

Co-expressed genes (300):
CTC-339O9.2 IGLC1 IGKC KISS1 IGHG4 OR10Y1P TEX29 NKX2-6 PNMA5 IGKV2-28 CCL18 MAGEB1 CT55 CTAG2 NLRP5 PLAC1 IGLC3 DDX43P3 IGLC2 POLR1G SNRPD2 IGHG1 AC087499.9 GAGE12F GAGE12G
NETO1 IGLV2-14 XAGE1A LAG3 MIPEPP2 MYH16 IGHV3-41 IGKV1-16 XAGE1B IGLV2-11 OBP2A HS3ST3A1 GPAT2 RPL36A PDCL2 MAGEB2 IGKV3-11 IGHV3-37 IGHV3-33 IGKV2OR22-4 IGHV3-30 IL13RA2 IGLV3-9 AC097463.1 CXorf49
CXorf49B FBXO46 RPS15 RPS16 RPL36 RP1-130L23.1 FAM166AP9 LUZP4 IGHV1-2 CACNA2D4 SPANXA1 SPANXA2 C20orf141 OR13C6P AIM2 IGHV4-31 IGLV1-51 RPS26 RP11-153F5.3 IGHV1-18 HAPLN3 LCN1 RP11-752P2.1 TNIP2 LVRN
IGLV3-21 MZB1 LYAR PAGE1 IGKV2-30 IGLL5 IGKV1-33 FOXR2 SPANXD IGKV5-2 ZP4 HOXD4 IGHJ6 RBMY2QP CXCL9 TRBV10-2 IGHV3-11 FAM133A TSPY4 C1QB TXNRD2 UBA52 OR7E19P CAVIN3 LSM7
CH17-60O17.5 PLA2G2D IGKV2D-29 CH17-38B12.4 OR10AC1 KNOP1P3 IGHV3-13 GTPBP4 RPLP2 YJU2 RSPO4 TNFRSF8 AF277315.13 RP11-218E15.1 IGKV1-17 IGHV1-24 HOXD11 RPL41 EXOSC5 IL4I1 IGKV1-6 SIGLEC15 C1QA SNRPF RRAD
IGKV2D-30 IGKV1D-39 PFDN2 TSPY7P AC012512.1 HTR3E CDCA4P2 LILRB4 EML2 AHSA1 MARCHF4 IDO1 IGKV1-27 CDC37 C19orf53 IGLV2-8 FOXG1 VENTXP3 EIF3G ERCC1 RELB POU2AF1 PDCD1 RRP12 IGKV4-1
ZC3H15 TSPY3 BOLA2B IGLV2-33 CH17-224D4.2 RHOG IGKV2-29 IGHVII-44-2 CTLA4 MRPL17 DCAF8L2 MAGEC2 IFI30 SSBP4 CCL11 FAM163A IGLV6-57 RPL27A IGHV4-61 SF3A2 UBL7 MAGEA2 SIRT6 RP11-563H6.1 CD8A
QPCTL PFDN6 RPS28 SOX5P1 WDR18 TRMT6 SNRPB SGTA CSAG3 IGKV1OR22-1 IGHV3-21 IGHV1-69-2 SH2D2A TFPI2 IGHV6-1 RPS21 EIF5P2 TEAD4 IGHJ5 TSPY9 PDAP1 C1QC HOMER2P2 IL31RA BIRC7
HMX2 CD72 IGHVII-60-1 IGLV3-19 IGHJ4 PSMB9 LLPH AC010967.1 OR52Q1P IL15RA ELOF1 IGHV3-20 RPL38 RPL10 IGKV2D-40 SYMPK IGKV3-20 TBCB PML CDC123 AC087499.5 CXCR3 ZNF296 OR2S1P GADD45GIP1
CALHM6 NCF1C IGKV3-15 CTD-2192J16.22 TLX2 TAP2 TSPY10 SART1 MAGEB18 HOXD3 IGHV3-53 LAMP3 IGKV1-5 HLA-DRB4 RPL29 ARL2 TAP1 GALNT14 VASP IGLJ2 MAP7D3 IGKV3D-15 GAP43 CCL21 IGHD3-16
TMEM115 STMN3 SLC30A8 RP11-435F13.2 FXYD5 RP11-278I4.1 NFKB2 NAA10 EIF4EBP1 SPANXC DDA1 MYO3A ZNRD2 HIGD1AP2 CD27 ZNF428 RPLP1 FARSA IGLV2-28 CD79A MED15 C19orf47 SHKBP1 GAGE1 TGFB1
XAB2 GAGE13 DBNDD2 RIC8A RPL17P1 AXL TIMM17B RPL35 PPM1G UBALD2 OPA3 WDR46 JAK3 UBL5 POU2F2 ARPC4 IGLV3-27 PKN1 CXCL11 RBM17 HMGA2 NIPAL4 ODAD2 SOHLH2 ERH

Transcription factor: VAX1 (ventral anterior homeobox 1)
